left atrium (part 1 of 2)
Sus scrofa, TISSUES (Jensen lab), experiments channel; confidence from 1 to 5

The left atrium receives oxygenated blood back from the lungs and pumps it down into the left ventricle for relatively high-pressure delivery to the body.

Identifier: BTO:0001702
Parent terms: part of atrium
Aspect: BrendaTissueOBO

Genes annotated directly: confidence 1, Cardiac proteome (5551):
A0A286ZNZ8_PIG, A0A286ZS34_PIG, A0A287AW63_PIG, A0A287B4H3_PIG, A0A287BAP6_PIG, A0A287BDP1_PIG, A0A287BKE9_PIG, A0A287BMT3_PIG, A0A480RQR3_PIG, A0A5G2QCF0_PIG, A0A5G2QG23_PIG, A0A5G2QK97_PIG, A0A5G2QKX6_PIG, A0A5G2QNQ5_PIG, A0A5G2QSM7_PIG, A0A5G2QXZ6_PIG, A0A5G2R693_PIG, A0A5G2R996_PIG, A0A5G2R9S5_PIG, A0A5G2RHI4_PIG, A0A5G2RNA6_PIG, AAAS, AACS, AAK1, AAMDC,
AAMP, AARS1, AARS2, AASDHPPT, AATF, ABCA6, ABCA8, ABCA9, ABCB1, ABCB10, ABCB6, ABCB7, ABCB8, ABCC1, ABCC3, ABCC9, ABCD1, ABCD3, ABCE1, ABCF1, ABCF2, ABCF3, ABHD10, ABHD12, ABHD14A,
ABHD16A, ABHD18, ABHD2, ABHD4, ABHD5, ABHD6, ABI1, ABI2, ABI3BP, ABL1, ABLIM1, ABLIM2, ABLIM3, ABR, ABRA, ABRACL, ABRAXAS1, ABRAXAS2, ABTB2, ACAA1, ACACA, ACACB, ACAD10, ACAD11, ACAD9,
ACAP2, ACAT2, ACBD3, ACBD5, ACBD6, ACCS, ACE, ACIN1, ACLY, ACO1, ACOT4, ACOT7, ACOT8, ACOX1, ACOX2, ACOX3, ACP1, ACP2, ACP6, ACSBG2, ACSF3, ACSL3, ACSL4, ACSL5, ACSL6,
ACSM3, ACSM5, ACSS2, ACSS3, ACTA2, ACTB, ACTL6A, ACTN1, ACTR10, ACTR1A, ACTR1B, ACTR2, ACTR3, ACTR3B, ACTR5, ACVR1, ACYP1, ADA, ADAM10, ADAM17, ADAM22, ADAM9, ADAMTS1, ADAMTSL4, ADAR,
ADARB1, ADCK5, ADCY5, ADCY6, ADD1, ADD2, ADD3, ADGRA2, ADGRE5, ADGRF5, ADGRG1, ADGRL2, ADGRL4, ADI1, ADIRF, ADK, ADNP, ADO, ADPGK, ADPRH, ADPRM, ADPRS, ADSL, ADSS1, ADSS2,
AEBP1, AFAP1L1, AFDN, AFG1L, AFG2A, AFG2B, AFM, AFTPH, AGA, AGAP1, AGAP3, AGFG1, AGFG2, AGK, AGO1, AGO2, AGPAT1, AGPAT2, AGPAT3, AGPAT4, AGPAT5, AGPS, AGRN, AGT, AGTRAP,
AHCTF1, AHCYL1, AHCYL2, AHNAK2, AHR, AIDA, AIF1, AIFM2, AIG1, AIMP1, AIMP2, AIP, AJUBA, AK4, AK6, AKAP11, AKAP12, AKAP13, AKAP5, AKAP6, AKAP7, AKAP8, AKAP8L, AKAP9, AKR7A2,
AKT1S1, AKT2, AKT3, AKTIP, ALAS1, ALCAM, ALDH16A1, ALDH18A1, ALDH1A1, ALDH1A2, ALDH1A3, ALDH1B1, ALDH1L1, ALDH1L2, ALDH2, ALG11, ALG13, ALG2, ALG5, ALG9, ALKBH5, ALKBH7, ALOX15, ALOX15B, ALOX5,
ALOX5AP, ALPK2, ALS2, AMBP, AMDHD2, AMFR, AMIGO3, AMOTL2, AMPD3, AMT, ANAPC1, ANAPC5, ANAPC7, ANG, ANGEL2, ANGPT1, ANGPT2, ANGPT4, ANGPTL2, ANK1, ANK2, ANKFY1, ANKHD1, ANKIB1, ANKLE2,
ANKMY2, ANKRD1, ANKRD13A, ANKRD17, ANKRD27, ANKRD28, ANKRD40, ANKRD44, ANKRD46, ANKRD50, ANKS1A, ANO10, ANO6, ANP32A, ANP32E, ANPEP, ANTXR1, ANTXR2, ANXA4, ANXA7, ANXA8, AOX1, AP1B1, AP1G1, AP1M1,
AP1S1, AP1S2, AP2A1, AP2A2, AP2B1, AP2M1, AP2S1, AP3B1, AP3D1, AP3M1, AP3S2, AP4B1, AP4E1, AP4S1, APAF1, APBB1, APBB2, APC, APEH, APEX1, API5, APIP, APLF, APLP2, APMAP,
APOA2, APOA4, APOB, APOBEC3B, APOBR, APOC2, APOC3, APOD, APOE, APOF, APOF-2, APOH, APOM, APOO, APP, APPL2, AQR, ARAF, ARAP1, ARAP3, ARB2A, ARCN1, ARF1, ARF3, ARF5,
ARF6, ARFGAP2, ARFGAP3, ARFGEF1, ARFGEF2, ARFGEF3, ARFIP1, ARG1, ARGLU1, ARHGAP1, ARHGAP10, ARHGAP12, ARHGAP17, ARHGAP18, ARHGAP21, ARHGAP24, ARHGAP25, ARHGAP26, ARHGAP27, ARHGAP29, ARHGAP31, ARHGAP35, ARHGAP4, ARHGAP45, ARHGAP5,
ARHGAP6, ARHGDIB, ARHGEF1, ARHGEF10L, ARHGEF11, ARHGEF12, ARHGEF15, ARHGEF17, ARHGEF18, ARHGEF2, ARHGEF40, ARHGEF6, ARHGEF7, ARHGEF9, ARID1A, ARID1B, ARID2, ARID4A, ARID4B, ARIH2, ARL1, ARL15, ARL2, ARL3, ARL6,
ARL6IP1, ARL6IP4, ARL6IP5, ARL6IP6, ARL8B, ARMC1, ARMC10, ARMC2, ARMC6, ARMC8, ARMCX2, ARMCX3, ARMH3, ARNT, ARPC1A, ARPC1B, ARPC2, ARPC3, ARPC4, ARPC5, ARPC5L, ARPIN, ARRB1, ARRB2, ARSA,
ARSB, ART3, ART4, ARVCF, AS3MT, ASAH1, ASAP2, ASB11, ASB13, ASB15, ASB2, ASB4, ASCC2, ASCC3, ASH2L, ASL, ASNS, ASPA, ASPH, ASPN, ASRGL1, ASS1, ATAD1, ATAD3A, ATAT1,
ATE1, ATF7, ATF7IP, ATG12, ATG16L1, ATG2B, ATG3, ATG5, ATG7, ATG9A, ATIC, ATL1, ATL2, ATL3, ATN1, ATOX1, ATP11B, ATP13A1, ATP13A3, ATP1A3, ATP1A4, ATP1B1, ATP1B2, ATP1B3, ATP1B4,
ATP23, ATP2B1, ATP2B2, ATP2B3, ATP2B4, ATP2C1, ATP4A, ATP4B, ATP5F1D, ATP5MK, ATP6, ATP6AP2, ATP6V0A1, ATP6V0D1, ATP6V1A, ATP6V1B2, ATP6V1C1, ATP6V1D, ATP6V1E1, ATP6V1E2, ATP6V1F, ATP6V1G2, ATP6V1H, ATP7A, ATP8A1,
ATP9A, ATPAF2, ATRX, ATXN1, ATXN10, ATXN1L, ATXN2, ATXN2L, ATXN3, AUH, AUP1, AVEN, AVIL, AZGP1, AZI2, AZU1, B2M, B3GAT3, B3GLCT, B4GAT1, BABAM1, BABAM2, BACC1, BAD, BAG1,
BAG2, BAG3, BAG4, BAG5, BAG6, BAIAP2, BAIAP2L1, BAK1, BANF1, BANP, BASP1, BAX, BAZ1B, BBLN, BCAP29, BCAR1, BCAS3, BCCIP, BCKDHB, BCKDK, BCL10, BCL2L1, BCL2L13, BCL2L15, BCL7C,
BCL9L, BCLAF1, BDH1, BDH2, BECN1, BET1L, BGN, BICD1, BICD2, BID, BIN1, BIN2, BIN3, BIRC6, BLMH, BLNK, BLOC1S1, BLOC1S2, BLOC1S4, BLOC1S5, BLOC1S6, BLTP1, BLTP3A, BLVRA, BLVRB,
BMP10, BMP2K, BNIP1, BNIP3, BNIP3L, BOD1, BOD1L1, BOLA1, BOLA3, BORCS5, BORCS6, BORCS7, BPHL, BPNT1, BPNT2, BRAF, BRCC3, BRD2, BRD3, BRD4, BRD8, BRI3BP, BRIX1, BRK1, BRMS1L,
BROX, BSCL2, BSDC1, BSG, BST1, BTBD1, BTBD2, BTD, BTF3, BTNL9, BUB3, BUD23, BUD31, BZW1, BZW2, C11orf54, C11orf68, C12H17orf75, C12orf10, C12orf65, C14H12orf43, C15orf40, C15orf48, C18orf25, C19orf12,
C19orf25, C19orf47, C19orf53, C1H15orf61, C1orf198, C1orf21, C1QA, C1QC, C2, C20orf27, C2CD2, C2CD2L, C2CD5, C2H11orf58, C2H11orf98, C2orf49, C2orf76, C2orf88, C4BPA, C4BPB, C4H1orf52, C4H8orf33, C4orf33, C5, C5AR1,
C5H12orf57, C5orf51, C6, C6H19orf33, C6H1orf174, C6H1orf50, C6orf136, C7, C7orf25, C7orf50, C8A, C8B, C8G, C8orf37, C8orf82, C9, C9orf64, C9orf78, CA1, CA14, CA2, CA3, CA4, CA5B, CAB39,
CAB39L, CABIN1, CACNA2D1, CACNA2D2, CACNB2, CACNG6, CACUL1, CACYBP, CAD, CADM3, CADM4, CALCOCO1, CALCOCO2, CALCRL, CAMK1, CAMK1D, CAMK2A, CAMK2G, CAMKK1, CAMKK2, CAMLG, CAMSAP1, CAMSAP2, CAND1, CAND2,
CAP2, CAPG, CAPN2, CAPN5, CAPN7, CAPNS1, CAPRIN1, CAPZA1, CAPZA2, CAPZB, CARD19, CARHSP1, CARM1, CARNMT1, CARS1, CARS2, CASC3, CASK, CASKIN1, CASP1, CASP10, CASP3, CASP6, CASP8, CASQ1,
CASTOR1, CASTOR2, CASZ1, CAV2, CAVIN3, CBL, CBLL1, CBR1, CBR3, CBR4, CBX1, CBX3, CBX8, CC2D1A, CC2D1B, CCAR1, CCAR2, CCDC102A, CCDC12, CCDC122, CCDC124, CCDC127, CCDC141, CCDC146, CCDC150,
CCDC170, CCDC171, CCDC186, CCDC22, CCDC25, CCDC28A, CCDC43, CCDC47, CCDC50, CCDC51, CCDC6, CCDC69, CCDC8, CCDC80, CCDC85A, CCDC86, CCDC88A, CCDC9, CCDC90B, CCDC93, CCDC97, CCDC9B, CCHCR1, CCK, CCL16,
CCM2, CCN2, CCNH, CCNT1, CCNT2, CCNY, CCNYL1, CCPG1, CCS, CCSER2, CCZ1, CD109, CD14, CD151, CD177, CD180, CD200, CD248, CD276, CD2AP, CD2BP2, CD34, CD38, CD44, CD47,
CD48, CD55, CD58, CD59, CD5L, CD63, CD68, CD93, CD99L2, CDC23, CDC26, CDC34, CDC37, CDC37L1, CDC40, CDC42, CDC42BPA, CDC42BPB, CDC42BPG, CDC42EP1, CDC42EP2, CDC42EP4, CDC42SE2, CDC5L, CDC73,
CDH1, CDH11, CDH13, CDH2, CDIPT, CDK11, CDK13, CDK14, CDK16, CDK17, CDK18, CDK2, CDK2AP1, CDK3, CDK4, CDK5, CDK5RAP3, CDK6, CDK9, CDKAL1, CDKN1B, CDKN2AIP, CDKN2C, CDNF, CDR2L,
CDS2, CDV3, CEBPZOS, CELF1, CEMIP2, CEND1, CENPF, CENPT, CENPV, CEP112, CEP162, CEP170, CEP295, CEP41, CEP43, CEP68, CEP70, CEP85, CEPT1, CERCAM, CERS2, CERS4, CERT1, CES1, CETN2,
CFAP20, CFAP298, CFAP36, CFAP69, CFD, CFH, CFI, CFL1, CFP, CGNL1, CHCHD1, CHCHD10, CHCHD2, CHCHD4, CHCHD5, CHD1L, CHD3, CHD4, CHD7, CHD8, CHDH, CHERP, CHGA, CHGB, CHID1,
CHL1, CHM, CHMP1A, CHMP2A, CHMP2B, CHMP3, CHMP4A, CHMP4B, CHMP4C, CHMP5, CHMP6, CHN1, CHORDC1, CHP1, CHTOP, CHUK, CIAO1, CIAO2B, CIAO3, CIAPIN1, CIBAR1, CIC, CIDEA, CINP, CISD2,
CISD3, CITED1, CIZ1, CKAP5, CKMT1A, CLASP1, CLASP2, CLC, CLCC1, CLCN3, CLDN5, CLEC14A, CLEC16A, CLEC3B, CLIC2, CLIC4, CLIC5, CLINT1, CLIP1, CLIP2, CLN5, CLNS1A, CLP1, CLPB, CLPP,
CLPTM1, CLPX, CLSTN1, CLTB, CLU, CLUH, CLYBL, CMAS, CMBL, CMPK1, CMPK2, CMSS1, CMTR1, CMYA5, CNDP2, CNGB1, CNKSR3, CNN1, CNN2, CNN3, CNNM3, CNOT1, CNOT10, CNOT11, CNOT2,
CNOT3, CNOT4, CNOT6L, CNOT7, CNOT9, CNP, CNPY2, CNPY3, CNRIP1, CNTF, CNTFR, CNTLN, CNTN1, CNTN4, CNTN5, COA4, COA7, COASY, COBLL1, COG1, COG2, COG3, COG4, COG5, COG6,
COG7, COG8, COIL, COL11A1, COL12A1, COL15A1, COL18A1, COL1A2, COL3A1, COL4A1, COL4A2, COL5A1, COL5A2, COL6A1, COL6A5, COLGALT1, COMMD1, COMMD10, COMMD2, COMMD3, COMMD4, COMMD6, COMMD8, COMMD9, COMP,
COMTD1, COPB1, COPB2, COPE, COPG1, COPG2, COPS2, COPS3, COPS4, COPS5, COPS7A, COPS8, COPS9, COPZ1, COPZ2, COQ10A, COQ10B, COQ4, COQ5, CORIN, CORO1A, CORO1B, CORO1C, CORO2B, CORO6,
COX1, COX11, COX15, COX16, COX17, COX18, COX19, COX3, COX6A1, COX7A2, COX7A2L, COX7B, COX7C, COXFA4L2, CPB2, CPD, CPEB3, CPEB4, CPLX1, CPN1, CPN2, CPNE1, CPNE2, CPNE3, CPNE5,
CPOX, CPPED1, CPQ, CPSF2, CPSF3, CPSF4, CPSF6, CPSF7, CPT1A, CPT1C, CPXM2, CRABP1, CRBN, CREB1, CREBBP, CREBRF, CREG1, CRELD1, CRELD2, CRIP3, CRISP3, CRKL, CRLF3, CRMP1, CROCC,
CROT, CRP, CRPPA, CRTAP, CRTC1, CRTC3, CRYBG3, CRYL1, CRYM, CRYZ, CRYZL1, CSAD, CSDE1, CSE1L, CSF1R, CSK, CSNK1A1, CSNK1G3, CSNK2A1, CSNK2A2, CSPG4, CSRNP1, CSRP1, CSRP2, CST3,
CSTB, CSTF1, CSTF2, CSTF2T, CSTF3, CTBP2, CTCF, CTDP1, CTDSPL2, CTF1, CTH, CTIF, CTNNA3, CTNNB1, CTNND1, CTPS1, CTPS2, CTR9, CTRC, CTSA, CTSB, CTSC, CTSH, CTSS, CTSV,
CTSW, CTSZ, CTTNBP2NL, CUEDC2, CUL1, CUL2, CUL3, CUL4B, CUL5, CUL7, CUTA, CUTC, CUX1, CWC15, CWC22, CWC27, CWF19L1, CXADR, CXorf38, CXorf56, CXXC1, CXXC5, CYB5A, CYB5B, CYB5R1,
CYB5R4, CYBB, CYBC1, CYBRD1, CYFIP2, CYGB, CYLD, CYP27A1, CYP2B6B, CYRIA, CYRIB, CYTB, CYTH1, CYTH2, CZIB, DAAM1, DAAM2, DAB2, DAB2IP, DACH1, DAD1, DAG1, DAGLA, DAPK2, DAPL1,
DARS2, DAZAP1, DBH, DBN1, DBNL, DBT, DCAF1, DCAF11, DCAF5, DCAF7, DCAF8, DCAKD, DCBLD1, DCHS1, DCP1A, DCPH1, DCPS, DCTN2, DCTN3, DCTN4, DCTN5, DCTN6, DCTPP1, DCUN1D3, DCX,
DDAH1, DDB1, DDC, DDHD1, DDHD2, DDO, DDOST, DDRGK1, DDX1, DDX17, DDX18, DDX20, DDX21, DDX23, DDX24, DDX27, DDX28, DDX39A, DDX39B, DDX3X, DDX42, DDX46, DDX50, DDX56, DDX6,
DDX60, DEGS1, DEK, DELE1, DENND10, DENND1A, DENND2B, DENND4B, DENND4C, DENND5A, DENR, DEPTOR, DERA, DERL1, DFFA, DGKA, DGKB, DGKH, DGKK, DGKZ, DHFR, DHODH, DHPS, DHRS1, DHRS13,
DHRS3, DHRS7, DHRS7C, DHTKD1, DHX15, DHX16, DHX29, DHX30, DHX36, DHX57, DHX58, DHX8, DIABLO, DIAPH1, DIAPH2, DICER1, DIMT1, DIP2B, DIP2C, DIPK1B, DIS3, DIS3L2, DKC1, DKK3, DLC1,
DLG1, DLG2, DLG4, DLGAP4, DMAC1, DMAC2L, DMAP1, DMPK, DMTN, DMXL1, DNAAF10, DNAAF5, DNAAF6, DNAH12, DNAJA1, DNAJA2, DNAJA3, DNAJA4, DNAJB1, DNAJB11, DNAJB12, DNAJB14, DNAJB2, DNAJB4, DNAJB5,
DNAJB6, DNAJB8, DNAJC1, DNAJC10, DNAJC11, DNAJC13, DNAJC15, DNAJC17, DNAJC19, DNAJC2, DNAJC21, DNAJC28, DNAJC3, DNAJC7, DNAJC8, DNAJC9, DNASE1L1, DNASE2, DND1, DNM1, DNM2, DNMBP, DNMT1, DNPEP, DNPH1,
DNTTIP1, DNTTIP2, DOCK1, DOCK10, DOCK11, DOCK2, DOCK4, DOCK5, DOCK7, DOCK9, DOHH, DOK1, DOK2, DOK7, DPCD, DPF2, DPF3, DPH1, DPH5, DPM1, DPP3, DPP4, DPP7, DPP8, DPP9,
DPT, DPY19L1, DPY30, DPYD, DR1, DRAP1, DRG1, DSC2, DSG2, DSN1, DST, DSTN, DTD1, DTD2, DTNA, DTNB, DTNBP1, DTWD1, DTX3L, DUSP12, DUSP19, DUSP23, DUSP28, DUSP3, DUT,
DVL1, DVL2, DVL3, DXO, DYNC1H1, DYNC1I1, DYNC1I2, DYNC1LI1, DYNC1LI2, DYNC2I2, DYNLL1, DYNLL2, DYNLRB1, DYNLT1, DYNLT3, DYRK1A, DYSF, DZANK1, EARS2, EBAG9, EBF3, EBNA1BP2, EBP, ECD, ECE1,
ECE2, ECH1, ECHDC1, ECHDC2, ECHDC3, ECI2, ECM1, ECM2, ECPAS, ECSIT, EDC3, EDC4, EDEM1, EDF1, EEF1B2, EEF1E1, EEF2K, EEFSEC, EFEMP1, EFEMP2, EFHC1, EFHD1, EFL1, EFNA1, EFNA5,
EFNB2, EFR3B, EFTUD2, EGFLAM, EGFR, EGLN1, EHBP1, EHBP1L1, EHHADH, EHMT2, EI24, EIF1, EIF1AD, EIF1AY, EIF1B, EIF2A, EIF2AK2, EIF2B1, EIF2B2, EIF2B3, EIF2B5, EIF2D, EIF2S1, EIF2S2, EIF2S3,
EIF3D, EIF3E, EIF3G, EIF3H, EIF3I, EIF3J, EIF3K, EIF3L, EIF3M, EIF4A1, EIF4A3, EIF4E, EIF4E2, EIF4E3, EIF4EBP1, EIF4EBP2, EIF4ENIF1, EIF4G1, EIF4G2, EIF4G3, EIF4H, EIF5, EIF5B, EIF6, EIPR1,
ELAC2, ELANE, ELAPOR2, ELAVL1, ELF1, ELF2, ELMO2, ELMOD1, ELMOD2, ELOA, ELOC, ELOF1, ELOVL1, ELP1, ELP2, ELP3, ELP4, ELP5, ELP6, EMC1, EMC10, EMC2, EMC3, EMC4, EMC7,
EMC8, EMC9, EMILIN1, EMILIN2, EMILIN3, EML1, EML2, EML3, EML4, EML5, ENAH, ENDOD1, ENDOG, ENG, ENO2, ENOPH1, ENOSF1, ENOX2, ENPEP, ENPP1, ENPP2, ENPP6, ENSA, ENSSSCP00000017960, ENTPD1,
ENTPD5, ENTPD6, ENTREP1, EOGT, EP300, EP400, EPB41, EPB41L1, EPB42, EPHA4, EPHA7, EPHX1, EPHX2, EPM2AIP1, EPN3, EPS15, EPS15L1, EPS8, EPX, ERAL1, ERAP1, ERBB2, ERBIN, ERC1, ERCC4,
ERCC5, ERG, ERGIC1, ERGIC2, ERGIC3, ERH, ERI3, ERICH2, ERLEC1, ERLIN2, ERMP1, ERO1A, ERO1B, ERP29, ERP44, ESAM, ESF1, ESRRA, ESS2, ESYT1, ESYT2, ETF1, ETFRF1, ETHE1, ETV6,
EVI5, EVI5L, EVL, EWSR1, EXD2, EXOC1, EXOC2, EXOC3, EXOC4, EXOC5, EXOC6, EXOC6B, EXOC7, EXOG, EXOSC1, EXOSC10, EXOSC2, EXOSC3, EXOSC4, EXOSC5, EXOSC6, EXOSC7, EXOSC8, EXOSC9, EXTL2,
EYA3, F10, F11R, F12, F13A1, F13B, F1RM58_PIG, F1RN91_PIG, F1RW79_PIG, F1RY71_PIG, F1SA35_PIG, F1SDC8_PIG, F1SF13_PIG, F1SHL4_PIG, F1SMF9_PIG, F1SSK4_PIG, F1STV2_PIG, F2, F5, F8, F8A1, F9, FAAH, FABP7, FADD,
FADS1, FADS3, FAF1, FAF2, FAH, FAM111A, FAM111B, FAM114A1, FAM114A2, FAM120A, FAM120B, FAM120C, FAM151B, FAM168A, FAM171A1, FAM185A, FAM20B, FAM219B, FAM234A, FAM32A, FAM3C, FAM50A, FAM53C, FAM76B, FAM78A,
FAM8A1, FANCD2, FAP, FAR1, FARP1, FARS2, FARSA, FARSB, FAS, FASN, FASTKD1, FASTKD2, FASTKD3, FASTKD4, FASTKD5, FAU, FAXC, FBH1, FBL, FBLIM1, FBLL1, FBLN1, FBLN2, FBN1, FBN2,
FBP1, FBXL20, FBXL4, FBXO21, FBXO22, FBXO3, FBXO30, FBXO4, FBXO40, FBXO42, FBXO7, FBXW5, FBXW8, FCER1G, FCGRT, FCHO2, FCHSD2, FCN1, FCN2, FCSK, FDPS, FDXR, FECH, FEN1, FER,
FERMT3, FES, FETUB, FEZ2, FGD5, FGF1, FGF13, FGF2, FGFR1, FGFR1OP2, FGGY, FGL2, FHIP1B, FHL2, FHL3, FHOD1, FHOD3, FIBP, FIG4, FILIP1, FILIP1L, FIP1L1, FIS1, FKBP10, FKBP14,
FKBP15, FKBP1B, FKBP2, FKBP3, FKBP4, FKBP5, FKBP7, FKBP8, FKBP9, FLAD1, FLNB, FLOT1, FLOT2, FLRT3, FLT1, FMNL1, FMNL2, FMNL3, FMO1, FMO2, FMOD, FMR1, FN1, FN3K, FN3KRP,
FNBP1, FNBP1L, FNBP4, FNDC3A, FNDC3B, FNTA, FOCAD, FOLH1B, FOLR1, FOLR2, FOXK1, FOXN2, FOXO1, FOXO3, FOXRED1, FPGT, FRAS1, FREM2, FRG1, FRMD5, FRMD6, FRMD8, FRRS1, FRY, FRYL,
FRZB, FSD1L, FSD2, FTH1, FTL, FTSJ3, FUBP1, FUBP3, FUCA1, FUCA2, FUNDC1, FUNDC2, FUOM, FURIN, FUS, FUT8, FXN, FXR1, FXR2, FYCO1, FYN, FYTTD1, G3BP1, G3BP2, G6PD,
GAA, GAB1, GAB2, GABARAPL1, GABARAPL2, GABPB1, GADD45GIP1, GAK, GALK1, GALK2, GALM, GALNS, GALNT1, GALNT2, GALNT4, GALNT5, GALNT7, GALT, GAMT, GAP43, GAPDHS, GAPVD1, GAR1, GARS1, GART,
GAS6, GAS7, GATA4, GATA6, GATAD2A, GATAD2B, GATB, GATC, GATD1, GATM, GBA1, GBA2, GBE1, GBF1, GBP1, GBP2, GCC2, GCDH, GCLC, GCLM, GCN1, GDE1, GEMIN5, GEMIN6, GET1,
GET3, GFAP, GFER, GFM1, GFM2, GFOD1, GFPT1, GFPT2, GFUS, GGA1, GGA2, GGA3, GGACT, GGCT, GGCX, GGH, GGPS1, GGT5, GHDC, GHITM, GID8, GIGYF2, GIMAP4, GIPC1, GIT1,
GIT2, GJA1, GJA5, GK, GKAP1, GLA, GLB1, GLB1L, GLE1, GLG1, GLIPR2, GLMN, GLRX, GLRX3, GLRX5, GLS, GLT8D1, GLT8D2, GLTP, GLUL, GLYATL2, GLYCTK, GLYR1, GMDS, GMFG,
GMPPA, GMPR, GMPR2, GMPS, GNA11, GNA12, GNA13, GNA14, GNAI1, GNAI3, GNAS, GNB1L, GNB3, GNB5, GNG10, GNG2, GNL1, GNL2, GNL3, GNL3L, GNLY, GNPAT, GNPDA1, GNPDA2, GNPNAT1,
GNS, GOLGA1, GOLGA2, GOLGA3, GOLGA4, GOLGA5, GOLGB1, GOLIM4, GOLM1, GOLM2, GOLPH3L, GON7, GOPC, GORASP1, GORASP2, GOSR1, GOSR2, GPAA1, GPALPP1, GPAT3, GPAT4, GPATCH11, GPC1, GPC4, GPC6,
GPCPD1, GPD1, GPHN, GPKOW, GPLD1, GPN1, GPRASP2, GPRASP3, GPRC5B, GPRC5C, GPSM3, GPX4, GPX5, GPX7, GPX8, GRAMD2B, GRB10, GRB14, GRB2, GREB1L, GRHPR, GRIA1, GRIP2, GRIPAP1, GRK2,
GRK5, GRN, GRPEL1, GRSF1, GRWD1, GSDMD, GSDME, GSK3A, GSK3B, GSPT1, GSPT2, GSR, GSS, GSTA4, GSTM3, GSTO1, GTF2A2, GTF2B, GTF2E2, GTF2F1, GTF2F2, GTF2I, GTF3C1, GTF3C3, GTF3C4,
GTF3C5, GTPBP1, GTPBP10, GTPBP8, GTSE1, GUCY1A1, GUCY1A2, GUCY1B1, GUF1, GUK1, GULP1, GUSB, H2AC20, H2AZ1, H2BC5, H3-3A, HABP2, HABP4, HACD1, HACD2, HACD3, HACL1, HACL2, HAGH, HAPLN1,
HAPLN3, HARS1, HARS2, HAT1, HAUS7, HAUS8, HBE1, HBS1L, HBZ, HCCS, HCLS1, HDAC1, HDAC10, HDAC2, HDAC3, HDAC4, HDAC5, HDAC6, HDAC7, HDAC8, HDDC2, HDDC3, HDGF, HDGFL2, HDGFL3,
HDHD2, HDHD5, HEATR5A, HEATR5B, HEBP1, HEBP2, HECA, HECTD1, HECTD4, HECW1, HELZ, HEMK2, HERC1, HERC4, HERC6, HEXA, HEXB, HEXIM1, HGFAC, HHATL, HHIP, HIBCH, HIC1, HIF1AN, HIGD1A,
HIGD2A, HINT3, HIP1, HIP1R, HIRIP3, HK2, HK3, HLA-DRA, HLTF, HMBS, HMCN2, HMG20A, HMGB2, HMGCS1, HMGN2, HMGN3, HMGN4, HMOX1, HMOX2, HNMT, HNRNPA0, HNRNPAB, HNRNPC, HNRNPD, HNRNPDL,
HNRNPF, HNRNPH3, HNRNPL, HNRNPLL, HNRNPR, HNRNPUL1, HNRNPUL2, HOGA1, HOMER1, HOMER2, HOMER3, HOOK3, HPCA, HPF1, HPGD, HPRT1, HRC, HRH4, HS1BP3, HSBP1, HSD11B1, HSD17B11, HSD17B12, HSD17B4, HSD17B8,
HSDL1, HSF1, HSPA12A, HSPA12B, HSPA13, HSPB3, HSPB6, HSPB8, HSPBP1, HSPG2, HSPH1, HTATIP2, HTATSF1, HTD2, HTRA2, HTT, HUS1, HUWE1, HYAL2, HYCC1, HYI, HYOU1, HYPK, I3L7W9_PIG, I3L9K8_PIG,
I3LBH4_PIG, I3LFU3_PIG, I3LKY7_PIG, I3LLG5_PIG, I3LM43_PIG, I3LND9_PIG, I3LQ36_PIG, I3LSZ9_PIG, IAH1, IARS1, IBA57, ICA1, ICAM1, ICAM3, IDE, IDH1, IDS, IFI30, IFI35, IFI44, IFI44L, IFIT1, IFIT2, IFIT5, IFITM1,
IFRD2, IFT25, IFT27, IFT43, IGBP1, IGDCC4, IGF1, IGF1R, IGF2BP2, IGF2R, IGFALS, IGFBP2, IGFBP4, IGFBP5, IGFBP7, IGSF1, IGSF3, IKBIP, IKBKB, IKBKG, IL16, IL1RAP, IL33, IL36R, IL6ST,
ILF2, ILKAP, ILRUN, IMMP1L, IMPA1, IMPDH1, INA, INF2, INIP, INMT, INPP1, INPP4A, INPP4B, INPP5A, INPP5D, INPP5F, INPPL1, INSR, INTS1, INTS11, INTS13, INTS14, INTS3, INTS4, INTS6,
INTS9, IPO11, IPO13, IPO4, IPO5, IPO7, IPO8, IPO9, IQCB1, IQGAP1, IQGAP2, IQSEC1, IRAG1, IRAK1, IRAK4, IREB2, IRF2, IRF2BP1, IRF3, IRF9, IRGQ, IRS1, ISCA2, ISCU, ISG15,
ISLR, ISOC1, IST1, ITFG2, ITGA1, ITGA10, ITGA11, ITGA2, ITGA2B, ITGA3, ITGA5, ITGA6, ITGA8, ITGA9, ITGAL, ITGAM, ITGAV, ITGB1BP2, ITGB2, ITGB3, ITGB4, ITGB5, ITIH1, ITIH2, ITIH5,
ITM2B, ITM2C, ITPA, ITPK1, ITPKC, ITPR1, ITPR3, ITSN1, ITSN2, IVNS1ABP, JAG1, JAK1, JAK2, JAM2, JAM3, JCAD, JCHAIN, JMJD6, JMY, JPH1, JPH2, JPH3, JPT1, JPT2, JTB,
K7GNK3_PIG, KALRN, KANK1, KANK3, KANSL2, KANSL3, KARS1, KAT8, KATNAL1, KATNB1, KBTBD11, KCMF1, KCNJ3, KCNJ4, KCNJ5, KCNJ8, KCTD10, KCTD12, KCTD9, KDM1A, KDM3B, KDM6A, KDR, KDSR, KHDC4,
KHDRBS1, KHNYN, KHSRP, KIAA0754, KIAA0930, KIAA1143, KIAA1191, KIAA1217, KIAA1328, KIAA1671, KIDINS220, KIF13A, KIF13B, KIF16B, KIF1B, KIF1C, KIF20B, KIF21A, KIF2A, KIF3A, KIF3B, KIF3C, KIF5A, KIF5B, KIF5C,
KIFAP3, KIFBP, KLC1, KLC2, KLC4, KLHDC10, KLHDC3, KLHDC4, KLHL21, KLHL22, KLHL30, KLHL31, KLHL41, KLKB1, KMT2C, KMT2D, KNG1, KPNA1, KPNA2, KPNA3, KPNA5, KRAS, KRR1, KRT2, KRT27,
KRT5, KRT75, KRT8, KSR1, KTI12, KXD1, KY, KYAT1, KYAT3, L1CAM, L2HGDH, LACTB, LACTB2, LAD1, LAGE3, LAMA2, LAMA2-2, LAMA4, LAMB2, LAMP1, LAMP2, LAMTOR1, LAMTOR2, LAMTOR3, LAMTOR4,
LAMTOR5, LANCL1, LANCL2, LAP3, LARGE1, LARP1, LARP4, LARP4B, LARS1, LARS2, LAS1L, LAT2, LATS1, LBP, LCA5L, LCAT, LCLAT1, LCN2, LCP1, LCP2, LDB1, LDHC, LDHD, LDLRAP1, LEMD2,
LEMD3, LENG8, LENG9, LEO1, LETM1, LETM2, LGALS3, LGALS9, LGALSL, LGMN, LHFPL2, LHPP, LIAS, LIF, LIG1, LIG3, LIG4, LIMA1, LIMCH1, LIMD1, LIMS1, LIMS2, LIN7A, LIN7C, LIPA,
LIPE, LIPT2, LIX1L, LLPH, LMAN1, LMAN2, LMAN2L, LMBRD1, LMBRD2, LMCD1, LMF2, LMNB2, LMO7, LMOD2, LMTK2, LNP1, LNPEP, LNPK, LOC100127131, LOC100153925, LOC100157017, LOC100157391, LOC100512195, LOC100512873, LOC100512926,
LOC100513346, LOC100514282, LOC100514912, LOC100515788, LOC100515837, LOC100516957, LOC100517145, LOC100517166, LOC100519177, LOC100519633, LOC100519675, LOC100520329, LOC100520401, LOC100520543, LOC100521688, LOC100521877, LOC100522130, LOC100522401, LOC100522569, LOC100522887, LOC100523213, LOC100523244, LOC100523624, LOC100524144, LOC100524239,
LOC100525346, LOC100526209, LOC100621287, LOC100621521, LOC100622590, LOC100622780, LOC100623441, LOC100624077, LOC100624559, LOC100624648, LOC100624650, LOC100625049, LOC100625180, LOC100625207, LOC100626015, LOC100736566, LOC100736951, LOC100737113, LOC100737265, LOC100737821, LOC100737981, LOC100738508, LOC100739080, LOC100739087, LOC100739490,
LOC102159861, LOC102161654, LOC102162486, LOC102162880, LOC102165807, LOC102166306, LOC106506400, LOC110255326, LOC110255360, LOC110256581, LOC110257935, LOC110258087, LOC110258323, LOC110259265, LOC641352, LONP2, LOX, LPCAT1, LPCAT2, LPCAT4, LPGAT1, LPIN1, LPP, LPXN, LRBA,
LRCH1, LRCH3, LRCH4, LRIF1, LRIG1, LRP12, LRPAP1, LRRC1, LRRC14, LRRC20, LRRC27, LRRC39, LRRC40, LRRC47, LRRC4B, LRRC57, LRRC59, LRRC7, LRRC8A, LRRFIP1, LRRFIP2, LRRK2, LRRN1, LRSAM1, LSG1,
LSM14A, LSM14B, LSM2, LSM3, LSM5, LSM6, LSM7, LSMEM2, LSS, LTBP1, LTBP2, LTF, LTN1, LUC7L, LUC7L3, LUZP1, LXN, LY6G5B, LYAR, LYN, LYPLA1, LYPLA2, LYPLAL1, LYRM1, LYRM7,
LYSMD1, LYVE1, LYZ, LZIC, LZTFL1, LZTS1, M6PR, MACF1, MACO1, MACROD1, MACROH2A1, MACROH2A2, MAD1L1, MADD, MAGED1, MAGI1, MAGOH, MAGOHB, MAGT1, MAIP1, MALT1, MAN2A1, MAN2B1, MAN2C1, MANBA,
MANBAL, MANF, MAOA, MAP1A, MAP1LC3A, MAP1LC3B, MAP1S, MAP2, MAP2K2, MAP2K4, MAP2K5, MAP2K6, MAP2K7, MAP3K15, MAP3K20, MAP3K5, MAP3K7, MAP4K3, MAP4K4, MAP6, MAP7D1, MAPDA, MAPK1, MAPK14, MAPK1IP1L,
MAPK8, MAPK8IP3, MAPK9, MAPKAP1, MAPKAPK2, MAPKAPK3, MAPRE1, MAPRE2, MAPRE3, MAPT, MARCHF5, MARCKS, MARF1, MARK1, MARK2, MARK3, MARS1, MASP1, MAST2, MAT2A, MAT2B, MATN2, MATN4, MATR3, MAVS,
MAX, MAZ, MB21D2, MBD2, MBD3, MBLAC2, MBNL1, MBNL2, MBOAT2, MBOAT7, MBTPS2, MCAM, MCAT, MCC, MCCC2, MCF2L, MCFD2, MCL1, MCM2, MCM3, MCM3AP, MCM4, MCM5, MCMBP, MCRIP2,
MCT7, MCU, MCUR1, MDC1, MDGA2, MDK, MDP1, ME1, ME2, ME3, MEA1, MECP2, MED1, MED10, MED11, MED12, MED14, MED15, MED17, MED21, MED25, MED27, MED31, MED4, MED8,
MED9, MEF2A, MEF2C, MEF2D, MEIS3, MEMO1, MEOX2, MEPCE, MESD, METAP1, METAP1D, METAP2, METRNL, METTL13, METTL14, METTL15, METTL16, METTL17, METTL22, METTL3, METTL9, MFAP2, MFAP5, MFF, MFGE8,
MFN2, MFSD1, MGAM2, MGAT1, MGAT2, MGLL, MGME1, MGMT, MGP, MGRN1, MGST3, MIA3, MIB1, MICAL1, MICAL2, MICAL3, MICALL1, MICOS10, MICOS13, MICU1, MICU2, MID1, MIDEAS, MIEF1, MIEN1,
MIER1, MIF4GD, MIGA2, MIMS2, MINDY1, MINK1, MINPP1, MIOS, MIPEP, MITF, MIX23, MKLN1, MKNK1, MKNK2, MKRN1, MKRN2, MLEC, MLF2, MLH1, MLH3, MLLT11, MLST8, MLXIP, MMAB, MME,
MMGT1, MMP2, MMP20, MMRN2, MMS19, MMUT, MNAT1, MNDA, MOB1B, MOB4, MOCS1, MOCS3, MOGS, MON1A, MON2, MORC2, MORC3, MORF4L1, MORF4L2, MOSPD1, MOSPD2, MOV10, MPC2, MPDZ, MPI,
MPO, MPP1, MPP7, MPPED2, MPZL1, MRAS, MRC1, MRC2, MRE11, MRI1, MRM3, MRPL1, MRPL10, MRPL11, MRPL12, MRPL13, MRPL14, MRPL15, MRPL16, MRPL17, MRPL18, MRPL19, MRPL2, MRPL20, MRPL22,
MRPL24, MRPL28, MRPL3, MRPL30, MRPL32, MRPL35, MRPL38, MRPL39, MRPL4, MRPL40, MRPL42, MRPL43, MRPL44, MRPL45, MRPL46, MRPL47, MRPL48, MRPL49, MRPL50, MRPL51, MRPL52, MRPL53, MRPL54, MRPL55, MRPL9,
MRPS10, MRPS11, MRPS14, MRPS15, MRPS17, MRPS18B, MRPS2, MRPS21, MRPS22, MRPS24, MRPS25, MRPS26, MRPS27, MRPS28, MRPS30, MRPS31, MRPS33, MRPS34, MRPS35, MRPS5, MRPS6, MRPS7, MRPS9, MRRF, MRTFB,
MRTO4, MSH2, MSH3, MSH4, MSH6, MSI1, MSL1, MSR1, MSRB1, MSRB2, MSRB3, MST1, MSTO1, MT-2B, MT3, MTA2, MTA3, MTAP, MTARC1, MTARC2, MTCH1, MTCH2, MTCL1, MTDH, MTERF2,
MTERF3, MTFMT, MTFP1, MTFR1L, MTG1, MTHFD1, MTHFD2, MTHFD2L, MTHFR, MTHFSD, MTIF2, MTM1, MTMR1, MTMR14, MTMR2, MTMR3, MTMR7, MTMR9, MTO1, MTOR, MTPAP, MTR, MTREX, MTRF1, MTRF1L,
MTSS1, MTSS2, MTUS2, MTX1, MTX2, MUL1, MVB12B, MVK, MX1, MX2, MXRA8, MYADM, MYBBP1A, MYBPC1, MYCBP2, MYCT1, MYEF2, MYH13, MYH14, MYH15, MYH3, MYH7B, MYL1, MYL10, MYL12A,
MYL5, MYL9, MYLK, MYO18B, MYO19, MYO1B, MYO1C, MYO1D, MYO1E, MYO1F, MYO5A, MYO5C, MYO6, MYO9B, MYOF, MYOM3, MYOT, MYOZ2, MYPN, MYZAP, MZB1, MZT1, N4BP1, NAA10, NAA15
